chemical compound accumulation: decreased (glucan)
Candida albicans SC5314, Candida Genome Database phenotype annotations

Parent terms: is a chemical compound accumulation: decreased

Genes whose perturbation gives this phenotype (5):
- HSP90 (Hsp90 family chaperone): null, heterozygous diploid, classical genetics, Hsp90 depletion leads to reduced glucan levels PMID:21931556
- MNS1 (mannosyl-oligosaccharide 1,2-alpha-mannosidase): null, homozygous diploid, classical genetics, decreased cell wall glucan PMID:17933909
- PDE2 (3',5'-cyclic-nucleotide phosphodiesterase): null, homozygous diploid, classical genetics, decreased cell wall glucan PMID:15789349
- CWH41 (Cwh41p): null, homozygous diploid, classical genetics, decreased cell wall glucan PMID:17933909
- ROT2 (glucan 1,3-alpha-glucosidase ROT2): null, homozygous diploid, classical genetics, decreased cell wall glucan PMID:17933909
